# SUMO ligase complex

Organism: Mus musculus
Source: Gene Ontology annotations
Aspect: cellular component
Evidence codes: IDA direct assay; IEA electronic annotation; ISO sequence orthology

A protein ligase complex that enables protein sumoylation. Consists of a SUMO-protein transferase and other proteins that may confer substrate specificity of the complex.

Genes annotated directly (5):
- Hmga1 (high mobility group AT-hook 1): part of, IDA PMID:22207709
- Pparg (peroxisome proliferator activated receptor gamma): part of, IDA PMID:22207709
- Ranbp2 (RAN binding protein 2): part of, IEA; ISO
- Rangap1 (RAN GTPase activating protein 1): part of, IEA; ISO
- Ube2i (ubiquitin-conjugating enzyme E2I): part of, IDA PMID:22207709; IEA; ISO

Further genes annotated to more specific terms (8):
- Eid3 (EP300 interacting inhibitor of differentiation 3)
- Nscme3l (NSE3 homolog, SMC5-SMC6 complex component like)
- Nsmce1 (NSE1 homolog, SMC5-SMC6 complex component)
- Nsmce2 (NSE2/MMS21 homolog, SMC5-SMC6 complex SUMO ligase)
- Nsmce3 (NSE3 homolog, SMC5-SMC6 complex component)
- Nsmce4a (NSE4 homolog A, SMC5-SMC6 complex component)
- Smc5 (structural maintenance of chromosomes 5)
- Smc6 (structural maintenance of chromosomes 6)

Identifier: GO:0106068
Synonyms: SUMO transferase complex; SUMO-protein ligase complex; Sumoylation complex
Parent terms: is a transferase complex
Child terms with annotated genes: Smc5-Smc6 complex (8)
